GO term: renal vesicle induction
Species: Canis lupus familiaris
Database: Gene Ontology annotations
Description: Signaling at short range between cells of the ureteric bud terminus and the kidney mesenchyme that positively regulates the formation of the renal vesicle.
Identifier: GO:0072034
Synonyms: nephron induction; positive regulation of nephron formation
Parent terms: is a developmental induction; is a positive regulation of kidney development; is a positive regulation of animal organ morphogenesis; is a positive regulation of morphogenesis of an epithelium
Regulates: positively regulates renal vesicle formation
Aspect: biological process
Evidence codes: IEA electronic annotation; ISS sequence or structural similarity

Genes annotated directly (2):
- SOX8 (SRY-box transcription factor 8): involved in, IEA
- SOX9 (SRY-box transcription factor 9): involved in, ISS
